TG(18:3(9Z,12Z,15Z)/16:0/20:5(5Z,8Z,11Z,14Z,17Z))
Homo sapiens, Harmonizome dataset HMDB Metabolites of Enzymes

Link: http://www.hmdb.ca/metabolites/HMDB55165
Set type: metabolite
Association: protein-metabolite associations by manual literature curation
Measurement: association by literature curation

Genes (34):
APOA4 CEL MOGAT3 SLC27A1 CES1 CPT1B CPT1A PNLIP APOC3 APOA1 MGLL MTTP APOA5 LIPE LIPF LPL APOE APOB CD36 MOGAT1 DGAT1 PNLIPRP2 CETP PNPLA3 DGAT2
LIPA LIPC P4HB PNPLA4 MOGAT2 PNLIPRP1 LIPG CPT2 PLB1
